TNNC1 (Homo sapiens): relations recorded in curated interaction databases

TNNC1 interacts with ATP23 (BioGRID) [PMID 33961781]; BRD3 (BioGRID) [PMID 30554943]; CD33 (BioGRID) [PMID 33961781]; CDK1 (IntAct/BioGRID) [PMID 21988832]; CNN1 (BioGRID) [PMID 2455687]; FBXO30 (BioGRID) [PMID 33961781]; HSPA8 (IntAct/BioGRID) [PMID 30021884]; IQCD (BioGRID) [PMID 33961781]; KCNN4 (BioGRID) [PMID 33961781]; MIDN (BioGRID) [PMID 33961781]; MST1 (BioGRID) [PMID 18986304]; MYO1B (BioGRID) [PMID 33961781]; MYO3A (BioGRID) [PMID 33961781]; MYO3B (BioGRID) [PMID 33961781]; MYO5A (BioGRID) [PMID 33961781]; MYO5B (BioGRID) [PMID 33961781]; POLR2G (IntAct/BioGRID) [PMID 21988832]; RBM15B (IntAct/BioGRID) [PMID 21988832]; TCP10L (IntAct/BioGRID) [PMID 21988832]; TNNI1 (IntAct/BioGRID/HPRD) [PMID 12044157, 15542288, 18092822, 21988832, 32296183]; TNNI2 (IntAct/BioGRID/HPRD) [PMID 7103951, 24333682, 33961781]; TNNI3 (BIND/IntAct/BioGRID/HPRD) [PMID 7957210, 9560191, 10387074, 12060657, 12122471, 12732641 and 7 more]; TNNT1 (BioGRID/HPRD) [PMID 9448267]; TNNT2 (BIND/IntAct/BioGRID/HPRD) [PMID 9560191, 12840750, 15542288]; TRIM63 (BioGRID) [PMID 15601779].
TNNC1 interacts with UBB (BioGRID) [PMID 33961781]; UBE2C (IntAct/BioGRID) [PMID 21988832].
TNNC1 is in a complex with TNNI3 (IntAct) [PMID 12665242, 14681455, 15201162]; TNNT2 (IntAct) [PMID 12665242, 14681455, 15201162].